Organism: Homo sapiens
Source: Enrichr library Rummagene signatures
Set type: gene sets mined from supplementary tables of open-access papers
Resource: https://rummagene.com/

Labelled up (65):
- AREG (amphiregulin)
- ATF3 (activating transcription factor 3)
- BAIAP2L2 (BAR/IMD domain containing adaptor protein 2 like 2)
- BBC3 (BCL2 binding component 3)
- BCL3 (BCL3 transcription coactivator)
- BIRC3 (baculoviral IAP repeat containing 3)
- BNIP5 (BCL2 interacting protein 5)
- CCL20 (C-C motif chemokine ligand 20)
- CDC42EP2 (CDC42 effector protein 2)
- CEBPD (CCAAT enhancer binding protein delta)
- CHAC1 (ChaC glutathione specific gamma-glutamylcyclotransferase 1)
- CLDN12 (claudin 12)
- CTSD (cathepsin D)
- CX3CL1 (C-X3-C motif chemokine ligand 1)
- CXCL1 (C-X-C motif chemokine ligand 1)
- CXCL2 (C-X-C motif chemokine ligand 2)
- CXCL3 (C-X-C motif chemokine ligand 3)
- CYP1A1 (cytochrome P450 family 1 subfamily A member 1)
- DUOXA1 (dual oxidase maturation factor 1)
- DUSP5 (dual specificity phosphatase 5)
- EREG (epiregulin)
- ERRFI1 (ERBB receptor feedback inhibitor 1)
- G0S2 (G0/G1 switch 2)
- HILPDA (hypoxia inducible lipid droplet associated)
- HSPA1A (heat shock protein family A (Hsp70) member 1A)
- HSPA1B (heat shock protein family A (Hsp70) member 1B)
- IER3 (immediate early response 3)
- IL1A (interleukin 1 alpha)
- IRAK2 (interleukin 1 receptor associated kinase 2)
- IRF1 (interferon regulatory factor 1)
- JUNB (JunB proto-oncogene, AP-1 transcription factor subunit)
- LDAF1 (lipid droplet assembly factor 1)
- MAFF (MAF bZIP transcription factor F)
- NAMPT (nicotinamide phosphoribosyltransferase)
- NCCRP1 (NCCRP1, F-box associated domain containing)
- NEURL3 (neuralized E3 ubiquitin protein ligase 3)
- NFKBIA (NFKB inhibitor alpha)
- NFKBID (NFKB inhibitor delta)
- NFKBIE (NFKB inhibitor epsilon)
- NUB1 (negative regulator of ubiquitin like proteins 1)
- PELI1 (pellino E3 ubiquitin protein ligase 1)
- PIM1 (Pim-1 proto-oncogene, serine/threonine kinase)
- PLAU (plasminogen activator, urokinase)
- PML (PML nuclear body scaffold)
- PNRC1 (proline rich nuclear receptor coactivator 1)
- POLR1H (RNA polymerase I subunit H)
- PPDPF (pancreatic progenitor cell differentiation and proliferation factor)
- RAB5A (RAB5A, member RAS oncogene family)
- RALY (RALY heterogeneous nuclear ribonucleoprotein)
- RHOV (ras homolog family member V)
- RIPK2 (receptor interacting serine/threonine kinase 2)
- RND1 (Rho family GTPase 1)
- RNF39 (ring finger protein 39)
- SDC4 (syndecan 4)
- SDCBP (syndecan binding protein)
- SERTAD2 (SERTA domain containing 2)
- TIPARP (TCDD inducible poly(ADP-ribose) polymerase)
- TMPRSS2 (transmembrane serine protease 2)
- TNF (tumor necrosis factor)
- TNFAIP3 (TNF alpha induced protein 3)
- TRIP10 (thyroid hormone receptor interactor 10)
- UBE2B (ubiquitin conjugating enzyme E2 B)
- YOD1 (YOD1 deubiquitinase)
- ZC3H12A (zinc finger CCCH-type containing 12A)
- ZNF217 (zinc finger protein 217)

Gene list: PMC7553275-ppat.1008851.s008.xlsx-UP Expec Genes overlap-Common To All
Study: PMC7553275
